# Maternal hypertension

Organism: Homo sapiens
Source: Enrichr library DisGeNET
Set type: genes associated with a disease
Resource: https://www.disgenet.org

Genes (14):
- HPGDS (hematopoietic prostaglandin D synthase)
- CHST3 (carbohydrate sulfotransferase 3)
- SRD5A2 (steroid 5 alpha-reductase 2)
- COL1A1 (collagen type I alpha 1 chain)
- LPL (lipoprotein lipase)
- AGT (angiotensinogen)
- PTHLH (parathyroid hormone like hormone)
- REN (renin)
- NR3C2 (nuclear receptor subfamily 3 group C member 2)
- GSTP1 (glutathione S-transferase pi 1)
- NOS3 (nitric oxide synthase 3)
- ATF3 (activating transcription factor 3)
- MTHFR (methylenetetrahydrofolate reductase)
- ACE (angiotensin I converting enzyme)
